Disease: dextrocardia
Species: Rattus norvegicus
Database: Alliance of Genome Resources disease annotations
Description: A congenital defect in which the heart is located on the right side of the THORAX instead of on the left side (levocardia, the normal position). When dextrocardia is accompanied with inverted HEART ATRIA, a right-sided STOMACH, and a left-sided LIVER, the combination is called dextrocardia with SITUS INVERSUS. Dextrocardia may adversely affect other thoracic organs.
Identifier: DOID:9565
Synonyms: Dextrocardias; heart predominantly in right hemithorax
Parent terms: is a congenital heart disease
Child terms with annotated genes: Kartagener syndrome (15); visceral heterotaxy 1 (1)
Evidence codes: IEA electronic annotation

Associated genes (1):
- Ciroz (ciliated left-right organizer protein containing ZP-N domains): implicated via orthology, IEA based on Ciroz (Mmu)

Further genes annotated to more specific terms (15):
- Ap1b1 (adaptor related protein complex 1 subunit beta 1)
- Ccdc39 (coiled-coil domain 39 molecular ruler complex subunit)
- Daw1 (dynein assembly factor with WD repeats 1)
- Dnaaf3 (dynein, axonemal, assembly factor 3)
- Dnah11 (dynein, axonemal, heavy chain 11)
- Dnah5 (dynein, axonemal, heavy chain 5)
- Dnai1 (dynein, axonemal, intermediate chain 1)
- Dnai2 (dynein, axonemal, intermediate chain 2)
- Drc1 (dynein regulatory complex subunit 1)
- Foxj1 (forkhead box J1)
- Mbl2 (mannose binding lectin 2)
- Odad2 (outer dynein arm docking complex subunit 2)
- Odad3 (outer dynein arm docking complex subunit 3)
- Slit2 (slit guidance ligand 2)
- Zic3 (Zic family zinc finger 3)
